Set: NIK
Species: Homo sapiens
Database: Harmonizome dataset Kinase Library Serine Threonine Kinome Atlas
Description: mitogen-activated protein kinase kinase kinase 14. This gene encodes mitogen-activated protein kinase kinase kinase 14, which is a serine/threonine protein-kinase. This kinase binds to TRAF2 and stimulates NF-kappaB activity. It shares sequence similarity with several other MAPKK kinases. It participates in an NF-kappaB-inducing signalling cascade common to receptors of the tumour-necrosis/nerve-growth factor (TNF/NGF) family and to the interleukin-1 type-I receptor. [provided by RefSeq, Jul 2008] (NCBI Entrez Gene Database, 9020)
Set type: kinase
Association: substrate-kinase associations from high-thorughput phosphoproteomics data
Measurement: protein phosphorylation by PSPA

Genes (100):
- TWIST1 (twist family bHLH transcription factor 1)
- TRPV6 (transient receptor potential cation channel subfamily V member 6)
- TRPV1 (transient receptor potential cation channel subfamily V member 1)
- H2BC3 (H2B clustered histone 3)
- MARCKSL1 (MARCKS like 1)
- SCAF1 (SR-related CTD associated factor 1)
- PLXNB1 (plexin B1)
- SSTR5 (somatostatin receptor 5)
- WNK1 (WNK lysine deficient protein kinase 1)
- HEXIM1 (HEXIM P-TEFb complex subunit 1)
- ARHGAP35 (Rho GTPase activating protein 35)
- TRA2A (transformer 2 alpha homolog)
- ATF1 (activating transcription factor 1)
- CD74 (CD74 molecule)
- SETD2 (SET domain containing 2, histone lysine methyltransferase)
- DCLRE1C (DNA cross-link repair 1C)
- MYL9 (myosin light chain 9)
- CREB1 (cAMP responsive element binding protein 1)
- IL2RA (interleukin 2 receptor subunit alpha)
- DDX20 (DEAD-box helicase 20)
- UBE2O (ubiquitin conjugating enzyme E2 O)
- LEMD2 (LEM domain nuclear envelope protein 2)
- LARP1 (La ribonucleoprotein 1, translational regulator)
- GANAB (glucosidase II alpha subunit)
- CACNA1B (calcium voltage-gated channel subunit alpha1 B)
- MYBPC3 (myosin binding protein C3)
- ERBB2 (erb-b2 receptor tyrosine kinase 2)
- TNFRSF1A (TNF receptor superfamily member 1A)
- MSX2 (msh homeobox 2)
- TACSTD2 (tumor associated calcium signal transducer 2)
- S1PR1 (sphingosine-1-phosphate receptor 1)
- RASAL3 (RAS protein activator like 3)
- CDC42BPA (CDC42 binding protein kinase alpha)
- CRYBG1 (crystallin beta-gamma domain containing 1)
- FRMD4B (FERM domain containing 4B)
- TRPC1 (transient receptor potential cation channel subfamily C member 1)
- P2RY2 (purinergic receptor P2Y2)
- NEO1 (neogenin 1)
- AKAP5 (A-kinase anchoring protein 5)
- TNNI3 (troponin I3, cardiac type)
- BTK (Bruton tyrosine kinase)
- PRICKLE3 (prickle planar cell polarity protein 3)
- EMSY (EMSY transcriptional repressor, BRCA2 interacting)
- TOR4A (torsin family 4 member A)
- EGFR (epidermal growth factor receptor)
- RACGAP1 (Rac GTPase activating protein 1)
- BAHD1 (bromo adjacent homology domain containing 1)
- SOX9 (SRY-box transcription factor 9)
- SRSF2 (serine and arginine rich splicing factor 2)
- PIP5K1C (phosphatidylinositol-4-phosphate 5-kinase type 1 gamma)
- PTPN14 (protein tyrosine phosphatase non-receptor type 14)
- ANKRD33B (ankyrin repeat domain 33B)
- MIDEAS (mitotic deacetylase associated SANT domain protein)
- PRM2 (protamine 2)
- RARA (retinoic acid receptor alpha)
- DUOX1 (dual oxidase 1)
- GRK7 (G protein-coupled receptor kinase 7)
- DAPK3 (death associated protein kinase 3)
- MAP3K11 (mitogen-activated protein kinase kinase kinase 11)
- RGS18 (regulator of G protein signaling 18)
- GRIN1 (glutamate ionotropic receptor NMDA type subunit 1)
- DRD2 (dopamine receptor D2)
- PHF2 (PHD finger protein 2)
- RASGRP3 (RAS guanyl releasing protein 3)
- KDM1A (lysine demethylase 1A)
- SYT6 (synaptotagmin 6)
- NUCKS1 (nuclear casein kinase and cyclin dependent kinase substrate 1)
- CYTH2 (cytohesin 2)
- NLGN4X (neuroligin 4 X-linked)
- PYGO2 (pygopus family PHD finger 2)
- ABCB1 (ATP binding cassette subfamily B member 1)
- CHERP (calcium homeostasis endoplasmic reticulum protein)
- AEBP2 (AE binding protein 2)
- RASGRP2 (RAS guanyl releasing protein 2)
- CDR2L (cerebellar degeneration related protein 2 like)
- ATOSB (atos homolog B)
- KCNH2 (potassium voltage-gated channel subfamily H member 2)
- SYTL1 (synaptotagmin like 1)
- UBR5 (ubiquitin protein ligase E3 component n-recognin 5)
- CDC25B (cell division cycle 25B)
- RALA (RAS like proto-oncogene A)
- PPP1R12A (protein phosphatase 1 regulatory subunit 12A)
- MMP14 (matrix metallopeptidase 14)
- SETD1A (SET domain containing 1A, histone lysine methyltransferase)
- FOXG1 (forkhead box G1)
- NOLC1 (nucleolar and coiled-body phosphoprotein 1)
- DGAT1 (diacylglycerol O-acyltransferase 1)
- LIMK2 (LIM domain kinase 2)
- NHS (NHS actin remodeling regulator)
- SRRM2 (serine/arginine repetitive matrix 2)
- MARCKS (myristoylated alanine rich protein kinase C substrate)
- MORC3 (MORC family CW-type zinc finger 3)
- REV3L (REV3 like, DNA directed polymerase zeta catalytic subunit)
- JMJD6 (jumonji domain containing 6, arginine demethylase and lysine hydroxylase)
- NGFR (nerve growth factor receptor)
- CLK2 (CDC like kinase 2)
- CLK3 (CDC like kinase 3)
- KIF4A (kinesin family member 4A)
- SF1 (splicing factor 1)
- FXYD1 (FXYD domain containing ion transport regulator 1)
